Organism: Macaca mulatta
Source: Gene Ontology annotations
Aspect: molecular function
Evidence codes: IBA biological aspect of ancestor; IEA electronic annotation

Genes annotated directly (1):
- ITGB1 (integrin subunit beta 1): enables, IEA; IBA

Genes annotated directly: enables, IEA (4):
ITGA1 ITGA10 ITGA11 ITGA2

GO term: collagen binding involved in cell-matrix adhesion
Any collagen binding that occurs as part of cell-matrix adhesion.
Identifier: GO:0098639
Parent terms: is a collagen binding; is a cell-matrix adhesion mediator activity
